simian adenovirus 7: curated Gene Ontology annotations
Source: UniProt-GOA
Evidence codes: ISS sequence or structural similarity

host cell nucleus (cellular component, GO:0042025)
- P06499 (Early E1A protein): located in, ISS
